Organism: Homo sapiens
Source: Enrichr library PFOCR Pathways 2023
Set type: genes read from a pathway figure of a published paper
Resource: https://pfocr.wikipathways.org/

Genes (41):
- ACADL (acyl-CoA dehydrogenase long chain)
- CPS1 (carbamoyl-phosphate synthase 1)
- CTNNB1 (catenin beta 1)
- CYCS (cytochrome c, somatic)
- DCP2 (decapping mRNA 2)
- E2F1 (E2F transcription factor 1)
- FOXO3 (forkhead box O3)
- FOXO4 (forkhead box O4)
- HCRTR2 (hypocretin receptor 2)
- HIF1A (hypoxia inducible factor 1 subunit alpha)
- HSF1 (heat shock transcription factor 1)
- IDE (insulin degrading enzyme)
- NDUFA9 (NADH:ubiquinone oxidoreductase subunit A9)
- PARP1 (poly(ADP-ribose) polymerase 1)
- PPARG (peroxisome proliferator activated receptor gamma)
- PPID (peptidylprolyl isomerase D)
- RARA (retinoic acid receptor alpha)
- RARB (retinoic acid receptor beta)
- RB1 (RB transcriptional corepressor 1)
- RBL1 (RB transcriptional corepressor like 1)
- RBL2 (RB transcriptional corepressor like 2)
- RELA (RELA proto-oncogene, NF-kB subunit)
- SDHA (succinate dehydrogenase complex flavoprotein subunit A)
- SDHB (succinate dehydrogenase complex iron sulfur subunit B)
- SIRT1 (sirtuin 1)
- SIRT2 (sirtuin 2)
- SIRT3 (sirtuin 3)
- SIRT4 (sirtuin 4)
- SIRT7 (sirtuin 7)
- SLC25A6 (solute carrier family 25 member 6)
- TLE1 (TLE family member 1, transcriptional corepressor)
- TP53 (tumor protein p53)
- TSC2 (TSC complex subunit 2)
- TUBA1A (tubulin alpha 1a)
- TUBA1B (tubulin alpha 1b)
- TUBA1C (tubulin alpha 1c)
- TUBA3A
- TUBA3B
- TUBA3C (tubulin alpha 3c)
- TUBA3E (tubulin alpha 3e)
- XRCC6 (X-ray repair cross complementing 6)

Gene list: PMC5559174 F4
Study: PMC5559174
